gastric adenocarcinoma
Homo sapiens, Harmonizome dataset GWASdb SNP-Disease Associations

A stomach carcinoma that derives_from epithelial cells of glandular origin. (Human Disease Ontology, DOID_3717)

Link: http://jjwanglab.org/gwasdb/gwasdb2/gwasdb2/go_trait/DOID:3717
Set type: disease
Association: gene-disease associations by manual GWAS curation
Measurement: genetic association by data aggregation from genome-wide association and other genetic association studies

Genes (9):
- PRKAA1 (protein kinase AMP-activated catalytic subunit alpha 1)
- PSCA (prostate stem cell antigen)
- ZBTB20 (zinc finger and BTB domain containing 20)
- MTX1 (metaxin 1)
- TRIM46 (tripartite motif containing 46)
- LY6K (lymphocyte antigen 6 family member K)
- PCNP (PEST proteolytic signal containing nuclear protein)
- SPATA6L (spermatogenesis associated 6 like)
- ZBTB11 (zinc finger and BTB domain containing 11)
